# Osteoarthritis of hip

Organism: Homo sapiens
Source: Enrichr library DisGeNET
Set type: genes associated with a disease
Resource: https://www.disgenet.org

Genes (67):
- CLCN7 (Cl-/H+ antiporter 7)
- IL1A (interleukin 1 alpha)
- GDF5 (growth differentiation factor 5)
- SP1 (Sp1 transcription factor)
- TENT5A (terminal nucleotidyltransferase 5A)
- ESR1 (estrogen receptor 1)
- BMP4 (bone morphogenetic protein 4)
- TWIST1 (twist family bHLH transcription factor 1)
- IL4R (interleukin 4 receptor)
- ERVK-6 (endogenous retrovirus group K member 6, envelope)
- ERVK-25 (endogenous retrovirus group K member 25)
- COMP (cartilage oligomeric matrix protein)
- CXCL8 (C-X-C motif chemokine ligand 8)
- CALM3 (calmodulin 3)
- COL9A2 (collagen type IX alpha 2 chain)
- FTO (FTO alpha-ketoglutarate dependent dioxygenase)
- SFRP1 (secreted frizzled related protein 1)
- COL10A1 (collagen type X alpha 1 chain)
- CHADL (chondroadherin like)
- CCL3 (C-C motif chemokine ligand 3)
- ERVK-19 (endogenous retrovirus group K member 19, envelope)
- ERVK-21 (endogenous retrovirus group K member 21, envelope)
- ERVK-9 (endogenous retrovirus group K member 9)
- SOX9 (SRY-box transcription factor 9)
- ERVK-24 (endogenous retrovirus group K member 24)
- COL2A1 (collagen type II alpha 1 chain)
- COL11A2 (collagen type XI alpha 2 chain)
- COL1A1 (collagen type I alpha 1 chain)
- MIRLET7E (microRNA let-7e)
- DIO2 (iodothyronine deiodinase 2)
- BAG6 (BAG cochaperone 6)
- IL1RN (interleukin 1 receptor antagonist)
- SMAD1 (SMAD family member 1)
- ERVK-8 (endogenous retrovirus group K member 8, envelope)
- ERVK-18 (endogenous retrovirus group K member 18)
- CHIT1 (chitinase 1)
- ERVK-7 (endogenous retrovirus group K member 7)
- CALM2 (calmodulin 2)
- COL9A1 (collagen type IX alpha 1 chain)
- IGFBP3 (insulin like growth factor binding protein 3)
- MMP13 (matrix metallopeptidase 13)
- NCOA3 (nuclear receptor coactivator 3)
- BGLAP (bone gamma-carboxyglutamate protein)
- TRAPPC2 (trafficking protein particle complex subunit 2)
- ADAMTS4 (ADAM metallopeptidase with thrombospondin type 1 motif 4)
- IL6 (interleukin 6)
- SMAD3 (SMAD family member 3)
- GLIS3 (GLIS family zinc finger 3)
- DOT1L (DOT1 like histone lysine methyltransferase)
- MMP9 (matrix metallopeptidase 9)
- WNT5B (Wnt family member 5B)
- ANP32A (acidic nuclear phosphoprotein 32 family member A)
- DCSTAMP (dendrocyte expressed seven transmembrane protein)
- IL1B (interleukin 1 beta)
- SOCS3 (suppressor of cytokine signaling 3)
- VEGFA (vascular endothelial growth factor A)
- ASPN (asporin)
- COL11A1 (collagen type XI alpha 1 chain)
- PTHLH (parathyroid hormone like hormone)
- CALM1 (calmodulin 1)
- ERVK-10 (endogenous retrovirus group K member 10)
- TNFAIP6 (TNF alpha induced protein 6)
- FRZB (frizzled related protein)
- ADAMTS3 (ADAM metallopeptidase with thrombospondin type 1 motif 3)
- LEP (leptin)
- IGFBP7 (insulin like growth factor binding protein 7)
- TGFB1 (transforming growth factor beta 1)
